Organism: Mus musculus
Source: Gene Ontology annotations
Aspect: biological process
Evidence codes: IBA biological aspect of ancestor; IEA electronic annotation; ISO sequence orthology

Genes annotated directly (2):
- Ltf (lactotransferrin): involved in, IEA; ISO
- Ptx3 (pentraxin related gene): involved in, IBA

Further genes annotated to more specific terms (13):
- Apcs (amyloid P component, serum)
- Inpp5k (inositol polyphosphate 5-phosphatase K)
- Tardbp (TAR DNA binding protein)
- Zfp639 (zinc finger protein 639)
- Ccl3 (C-C motif chemokine ligand 3)
- Ccl5 (C-C motif chemokine ligand 5)
- Hdac1 (histone deacetylase 1)
- Tfap4 (transcription factor AP4)
- Hmga2 (high mobility group AT-hook 2)
- Brd4 (bromodomain containing 4)
- Rest (RE1-silencing transcription factor)
- Jun (Jun proto-oncogene, AP-1 transcription factor subunit)
- Pou2f3 (POU domain, class 2, transcription factor 3)

GO term: host-mediated suppression of viral proces
A process in which a host organism interferes with, inhibits or disrupts a process being mediated by a virus with which it is infected.
Identifier: GO:0044793
Synonyms: negative regulation by host of viral process
Parent terms: is a host-mediated perturbation of viral process
Child terms with annotated genes: host-mediated suppression of viral transcription (12); negative regulation by host of viral glycoprotein metabolic process (2)
